Organism: Homo sapiens
Source: Probes & Drugs

Targets (4):
- ADORA2A (adenosine A2a receptor): biochemical pActivity 8.46
- ADORA1 (adenosine A1 receptor): biochemical pActivity 5.51
- ADORA3 (adenosine A3 receptor): biochemical pActivity 4.45
- ADRA2B (adrenoceptor alpha 2B): biochemical pActivity 5.82

Compound: Adenosine receptor antagonist 3
